# muscle cell of lateral oblique dorsal muscle 46b

Organism: Drosophila melanogaster
Source: FlyBase phenotype annotations (phenotypic class, or the anatomical structure affected)

Any muscle cell (FBbt:00005074) that is part of some lateral oblique dorsal muscle 46b (FBbt:00058892).

Genes whose perturbation gives this phenotype (2):
- wupA (wings up A): wupA<hdp-2> PMID:1899228; wupA<hdp-2> PMID:410901; wupA<hdp-3> PMID:8052239
- vtw (vertical wings): vtw<1> PMID:410901; vtw<2> PMID:410901

Identifier: FBbt:00003371
Synonyms: DVM 46b cell
Parent terms: is a lateral oblique dorsal muscle cell; part of lateral oblique dorsal muscle 46b
